Organism: Xenopus laevis
Source: Gene Ontology annotations
Aspect: molecular function
Evidence codes: ISS sequence or structural similarity

Genes annotated directly (2):
- snu13.S (small nuclear ribonucleoprotein 13 S homeolog): enables, ISS
- prpf31.S (pre-mRNA processing factor 31 S homeolog): enables, ISS

GO term: U4atac snRNA binding
Binding to a U4atac small nuclear RNA (U4atac snRNA).
Identifier: GO:0030622
Parent terms: is a snRNA binding
